Lung V2 (HLCA)-ann Finest level-Goblet (Bronchial)
Homo sapiens, Enrichr library Azimuth 2023

Set type: marker genes of a cell type
Resource: https://azimuth.hubmapconsortium.org/

Genes (9):
MSMB, PI3, TFF3, PIGR, SAA1, BPIFB1, MDK, CP, ANKRD36C
